# induction of programmed cell death by ecdysone (GO:0035078)

Organism: Drosophila melanogaster
Source: FlyEnrichr library GO Biological Process 2018
Set type: genes annotated to a Gene Ontology biological process

Genes (15):
- MED24 (Mediator complex subunit 24)
- fkh (fork head)
- Idh3b (Isocitrate dehydrogenase 3b)
- l(3)psg2 (lethal (3) persistent salivary gland 2)
- bel (belle)
- rpr (reaper)
- kto (kohtalo)
- Utx (Utx histone demethylase)
- br (broad)
- hid (head involution defective)
- EcR (Ecdysone receptor)
- BRWD3 (BRWD3)
- Pak (p21-activated kinase)
- rept (reptin)
- l(2)gl (lethal (2) giant larvae)
